# AGGCGUU

Organism: Mus musculus
Source: miEAA, miRBase Seed family mature

microRNAs (1):
mmu-miR-6977-3p
